Gene list: protein import into mitochondrial inner membrane (GO:0045039)
Species: Saccharomyces cerevisiae
Database: YeastEnrichr library GO Biological Process 2018
Set type: genes annotated to a Gene Ontology biological process

Genes (12):
- MGR2 (Mgr2p)
- OXA1 (membrane insertase OXA1)
- SDH3 (succinate dehydrogenase cytochrome b subunit SDH3)
- TIM10 (protein transporter TIM10)
- TIM12 (Tim12p)
- TIM13 (protein translocase subunit TIM13)
- TIM18 (Tim18p)
- TIM22 (translocation channel protein TIM22)
- TIM54 (Tim22-complex subunit TIM54)
- TIM8 (protein transporter TIM8)
- TIM9 (protein transporter TIM9)
- TOM70 (protein channel TOM70)
